# OVOL2 (ovo like zinc finger 2)

Organism: Homo sapiens
Source: ChEA3 tissue library, heart
Content: genes co-expressed with the factor in samples of this tissue

Co-expressed genes (300):
APELA, CCKBR, ESRP1, TOX3, FOXA1, TAC3, UGT3A2, ST8SIA3, WDHD1, CCDC34, CAPN13, RUBCNL, FLRT3, FZD5, LRRN1, HNF1B, AMOT, SALL4, NASP, DEPDC1B, DGKK, UNC5D, PRDM1, OTX2, CD24,
RAB25, SALL1, NR6A1, SEPTIN3, WFDC2, LINGO2, SMARCC1, TRIM71, CPN1, SLC10A4, NPM1, KCNK10, AUNIP, ITLN2, MIS18A, NCAPD2P1, NUCLEOLIN, RDM1, STXBP5L, TRPM6, DSCAM, RIPPLY3, PROM1, NLN, EPCAM,
CGN, CDCA7, NLGN4X, GRHL2, CDC6, NCAPH, RAD51AP1, KIF5C, MND1, SELENOV, SINHCAF, SKA1, VIL1, PROKR1, ISL1, CBX1, CHEK1, MINAR1, HNRNPD, PASK, RCN2, ZNF695, CASK, MREG, ZNF93,
KIT, AIM2, TESMIN, EPHA6, CELF4, SOX21, FGD6, TIMELESS, FANCD2, ACRV1, GATA3, HJURP, PLPPR5, KCNK12, RPL17P22, ACVR2B, SEMA3E, SRSF7, FAM89A, PAICS, ESRP2, ZNF280B, RIMS2, PTPN13, RP11-142C4.4,
CSE1L, ATOH1, RAD51, DYDC2, STRBP, LIN28A, NKX2-3, MARVELD2, RASSF10, KIF15, KIAA1958, SPTSSB, SKA3, EXO1, PHF21B, HELLS, KIF4A, FOXA3, TRIM6, NETO2, PET117, UTP3, ZNF391, DLGAP5, CXCR4,
NUP50, NKAIN1, CPSF3, IHH, SBK1, FANCI, MAP7, DTL, NPM1P43, SYT10, OTX1, RMI2, EML5, ZWILCH, MYO6, CEP72, ZNF649, MASTL, PSTPIP2, GINS2, CPAP, MCM6, NPY, APOC1, GLYATL1P2,
PNN, BUB1B, RFWD3, RP11-325P15.2, GLYATL2, PPAT, BRD7, ZMYND8, SERINC5, ERVV-2, POLA1, CTC-359D24.3, DBF4, CECR2, MOB3B, CLDN2, HHEX, CSNK2A2, SYTL5, SSBP3, MCM10, CTSV, P3H2, RPL5, KIF24,
FOXJ1, EXPH5, ORC1, CLVS2, FGFR4, SHTN1, FKBP1AP2, CCDC77, ALDH7A1, MTF2, SRSF12, PABPC1, MSH6, PPM1H, USP27X, TTLL4, TPM3P9, INAVA, POLD3, GLYATL1P4, CDC25C, FIRRM, HS3ST5, HMGXB4, NSUN7,
HMGB3, RUMY4, FOXI2, GINS1, RP11-1275J23.3, PSIP1, PLPPR1, SMC3, FBXO5, MYCL, SPRY4, WNK3, TMEM97, ESPL1, RFX6, CDC25A, OCLN, EZH2, NEO1, RP11-1035H13.3, SNRPD1, TTLL6, RPL6, RP11-603J24.9, PIMREG,
SPDL1, RAD54L, CCNB2, SET, ZNF195, PLK4, RAB3C, USP51, RFC3, CELSR3, STIL, PEG10, ZNF280C, PAQR8, CENPU, CDCA8, HACD3, PRKX, CLDN19, TMEM92, IGSF21, DNA2, CHST9, SOX11, TCERG1,
SKP2, PRIM1, HIC2, GABRA3, BLM, CENPH, ZC4H2, STOX1, RUMY2, NEFH, RP11-551G24.2, JADE3, HNF4A, RP11-142C4.5, CSTF3, CDC7, RND2, TP73, BRWD3, RAN, PRSS16, MAP3K9, CDCA5, FOLR1, ELOVL6,
KCNH8, ARHGAP11A, SPMIP5, KDM1A, ZNF608, MSH2, MTAPP2, C5, IGLON5, CHRNB4, GULP1, SOFU1, FAM184A, RAB17, TGIF1, GABRG1, SIN3A, NUDT10, NEK3, JAKMIP2, EXOSC8, GAD1, NDC1, TMPRSS2, UMPS
